Organism: Homo sapiens
Source: miEAA, NPInter mature

microRNAs (7):
hsa-miR-371a-3p hsa-miR-3143 hsa-miR-545-3p hsa-miR-34b-3p hsa-miR-449c-3p hsa-miR-1827 hsa-miR-802

microRNA set: CXorf38
